DNA clamp loader activity
Mus musculus, Gene Ontology annotations

Facilitating the opening of the ring structure of the PCNA complex, or any of the related sliding clamp complexes, and their closing around the DNA duplex, driven by ATP hydrolysis.

Identifier: GO:0003689
Synonyms: DNA clamp loading ATPase activity
Parent terms: is a ATP-dependent activity, acting on DNA
Aspect: molecular function
Evidence codes: IBA biological aspect of ancestor; IEA electronic annotation; ISO sequence orthology; ISS sequence or structural similarity

Genes annotated directly (5):
- Chtf18 (CTF18, chromosome transmission fidelity factor 18): contributes to, ISS; IBA; ISO
- Chtf8 (CTF8, chromosome transmission fidelity factor 8): contributes to, ISS; IEA; ISO
- Rfc1 (replication factor C (activator 1) 1): enables, IEA
- Rad17 (RAD17 checkpoint clamp loader component): enables, IEA
- Dscc1 (DNA replication and sister chromatid cohesion 1): contributes to, ISS; IEA; ISO

Genes annotated directly: contributes to, ISS; IBA; IEA; ISO (4):
- Rfc3 (replication factor C (activator 1) 3)
- Rfc5 (replication factor C (activator 1) 5)
- Rfc4 (replication factor C (activator 1) 4)
- Rfc2 (replication factor C (activator 1) 2)
